B_gamma.ar
Caenorhabditis elegans, Alliance of Genome Resources curated wild-type expression

post-embryonic cell of pedigree B_gamma.ar

Identifier: WBbt:0007099
Parent terms: is a post-embryonic cell

Genes expressed here (1):
- ceh-13 (Homeobox protein ceh-13): (Nematoda Life Stage, in situ reporter) PMID:12812794
